Relations of Homo sapiens DUSP13B in MSigDB transcription factor motif sets, through Pathway Commons

DUSP13B has its expression controlled by JUN; MAFG; NFE2; NFE2L1; NFE2L2; RUNX2; TCF3; ZEB1.